Organism: Homo sapiens
Source: Harmonizome dataset GAD Gene-Disease Associations
Set type: disease
Association: gene-disease associations curated from genetic association studies
Measurement: genetic association by data aggregation from genome-wide association and other genetic association studies

Genes (49):
ACE, ADRB1, ADRB2, APOE, AQP1, CAV1, CAV2, CDKN1A, CDKN2B, COL8A1, COL8A2, CYP1B1, CYP26A1, ERCC2, FKBP4, FKBP5, GSTM1, GSTP1, GSTT1, IL1A, IL1B, LOXL1, MFN1, MFN2, MYOC,
NR3C1, NTF4, OPA1, OPTN, PARL, PLXDC2, RDX, SERPINE1, SLC4A10, SNX16, SOD2, SPARC, SRSF3, SRSF5, SRSF9, TGFB1, TLR4, TMTC2, TNF, TNFRSF1A, TP53, WDR36, XRCC1, ZP4

Set: glaucoma, open-angle
